dolichyl pyrophosphate Glc2Man9GlcNAc2 alpha-1,2-glucosyltransferase activity
Dictyostelium discoideum, Gene Ontology annotations

Catalysis of the addition of the third glucose residue to the lipid-linked oligosaccharide precursor for N-linked glycosylation; the transfer of glucose from dolichyl phosphate glucose (Dol-P-Glc) on to the lipid-linked oligosaccharide Glc(2)Man(9)GlcNAc(2)-PP-Dol.

Identifier: GO:0106073
Parent terms: is a dolichyl-phosphate-glucose-glycolipid alpha-glucosyltransferase activity
Aspect: molecular function
Evidence codes: IBA biological aspect of ancestor; IEA electronic annotation

Genes annotated directly (1):
- alg10 (dolichyl-phosphate-glucose alpha-1,2-glucosyltransferase): enables, IEA; IBA
